Organism: Mus musculus
Source: CellMarker 2.0
Tissue: Embryo
Condition: normal

Marker genes (1):
- Hoxb9 (homeobox B9): experiment (PMID 35063128)

Cell type: Spinal cord cell, Embryo
Papers: Multi-layered regulation of neuroectoderm differentiation by retinoic acid in a primitive streak-like context. Stem cell reports 2022 (PMID 35063128)
